Organism: Sus scrofa
Source: Gene Ontology annotations
Aspect: biological process
Evidence codes: IEA electronic annotation

Genes annotated directly: involved in, IEA (4):
CRY1, PER1, PHB1, CRY2

GO term: negative regulation of nuclear receptor-mediated glucocorticoid signaling pathway
Any process that stops, prevents or reduces the frequency, rate or extent of nuclear receptor-mediated glucocorticoid signaling pathway.
Identifier: GO:2000323
Synonyms: negative regulation of glucocorticoid receptor signaling pathway; negative regulation of glucocorticoid receptor signalling pathway
Parent terms: is a negative regulation of intracellular steroid hormone receptor signaling pathway; is a regulation of nuclear receptor-mediated glucocorticoid signaling pathway
Regulates: negatively regulates nuclear receptor-mediated glucocorticoid signaling pathway
